# oligodendrocyte development

Organism: Gallus gallus
Source: Gene Ontology annotations
Aspect: biological process
Evidence codes: IEA electronic annotation; ISS sequence or structural similarity

The process aimed at the progression of an oligodendrocyte over time, from initial commitment of the cell to a specific fate, to the fully functional differentiated cell. An oligodendrocyte is a type of glial cell involved in myelinating the axons in the central nervous system.

Genes annotated directly (1):
- SOX10 (SRY-box 10): involved in, IEA; ISS

Genes annotated directly: involved in, IEA (5):
EIF2B1, EIF2B2, EIF2B3, EIF2B4, EIF2B5

Further genes annotated to more specific terms (10):
B4GALT5 CNTNAP1 CNTN1 CLU FA2H TENM4 PLP1 MYRF MIOS B4GALT6

Identifier: GO:0014003
Synonyms: oligodendrocyte cell development
Parent terms: is a glial cell development; part of oligodendrocyte differentiation
Child terms with annotated genes: central nervous system myelination (11)
